L-arginine catabolic process
Drosophila melanogaster, Gene Ontology annotations

The chemical reactions and pathways resulting in the breakdown of L-arginine.

Identifier: GO:0006527
Synonyms: arginine breakdown; arginine catabolism; arginine degradation
Parent terms: is a arginine metabolic process; is a amino acid catabolic process; is a proteinogenic amino acid catabolic process
Aspect: biological process
Evidence codes: IBA biological aspect of ancestor; ISS sequence or structural similarity

Genes annotated directly (3):
- arg (arginase): involved in, ISS
- Nos (Nitric oxide synthase): involved in, IBA
- Oat (Ornithine aminotransferase precursor): involved in, IBA
